GO term: G2/M transition of mitotic cell cycle
Species: Drosophila melanogaster
Database: Gene Ontology annotations
Description: The mitotic cell cycle transition by which a cell in G2 commits to M phase. The process begins when the kinase activity of M cyclin/CDK complex reaches a threshold high enough for the cell cycle to proceed. This is accomplished by activating a positive feedback loop that results in the accumulation of unphosphorylated and active M cyclin/CDK complex.
Identifier: GO:0000086
Synonyms: mitotic G2/M transition
Parent terms: is a mitotic cell cycle phase transition; is a cell cycle G2/M phase transition
Aspect: biological process
Evidence codes: IBA biological aspect of ancestor; IEP expression pattern; IGI genetic interaction; IMP mutant phenotype; ISS sequence or structural similarity

Genes annotated directly (8):
- Cdk1 (Cyclin-dependent kinase 1): involved in, IGI with SGD:S000000364 PMID:2120045; IMP PMID:8223248; IBA
- Cdk2 (Cyclin-dependent kinase 2): involved in, IBA; ISS PMID:2120045
- CG5921 (uncharacterized protein): involved in, ISS
- CycB (Cyclin B): involved in, IEP PMID:11847115
- JMJD5 (Jumonji domain containing 5): involved in, ISS
- kay (kayak): acts upstream of positive effect, IMP PMID:16966382
- Myt1 (Myt1): involved in, IMP PMID:12072468
- stg (string): involved in, IMP PMID:17306545; IMP PMID:2199063; IBA

Genes annotated directly: involved in, IBA (5):
- Cdc2rk (Cdc2-related kinase)
- Cdk4 (Cyclin-dependent kinase 4)
- Nek2 (Nek2)
- sff (sugar-free frosting)
- twe (twine)
